Organism: Homo sapiens
Source: ChEA3 tissue library, breast
Content: genes co-expressed with the factor in samples of this tissue

Co-expressed genes (300):
ZMYM1, ZNF569, DDX50, CKAP2, HS2ST1, GTF3C4, C4orf46, TTK, CANX, IPO5, NUP153, SMARCAD1, CKAP5, PHF6, DNAJC13, GTF2A1, TOPBP1, PRKDC, CDCA2, SMARCA5, STAG1, MSH2, RNGTT, ZW10, ERCC6L,
G3BP1, IARS1, RAD18, DEPDC1, PARG, CIP2A, RC3H2, DLGAP5, NUDCD1, POLA1, CUL5, ZZZ3, MSH6, NCBP1, WRN, YES1, ZNF614, TFAM, ERI1, KIF11, SMARCA1, LRRC40, CENPI, SOCS4, WDHD1,
CUL4B, NDC1, ERBIN, STIL, GPC6, DCUN1D4, PKN2, STAM, PPP4R2, NUP58, MYBL1, NUP54, FIGNL1, ZNF420, SMC2, ZFP69B, NEMP1, GPR180, CEP55, MIER3, ZMYM4, ICE1, ZNF510, CEP170, FKTN,
TPX2, NOC3L, LARP4, ANLN, TEX10, POLR1E, CHUK, CSE1L, WAPL, AGPAT5, SLC25A32, MIB1, KIF15, TOP2A, ECPAS, HNRNPR, LTN1, KIF18A, TNPO1, MASTL, SF3A3, SUPT16H, RAD54B, ARMC1, FBXW11,
ADAM9, ZFYVE9, PTPRG, DYNC1H1, KIF4A, BBS10, C3orf38, ZNF654, B3GLCT, QKI, SKA3, ABCE1, ZNF184, BUB1, PTPN11, FANCM, MYOF, ADAM17, OBI1, CCNB1, HLTF, TRMT5, PRIM2, XRN2, DHX9,
SUZ12, DHX15, GAS2L3, CUL2, STT3B, ORC3, RP11-248C1.4, RAB23, XPO5, ERCC6L2, CTNNAL1, KIF20A, WDR36, XPO1, SLF2, USP1, ASPM, MATR3, GEMIN5, DEK, C5orf34, ATR, PBK, SPIN1, NCAPG,
TRIM32, NECTIN3, RBM12, PPAT, DCAF1, CIBAR1, ANKRD13C, C1GALT1C1, MTMR1, IPO11, OSBPL11, KIAA0753, VBP1, RNF182, TAF1B, DNAJA1, AGTPBP1, MAK16, TRMT10C, SLC71A2, ARHGAP19, XRCC5, DNA2, MBLAC2, MAN2A1,
TMPO, ZFR, PIKFYVE, NUP205, ATP6V1C1, TRMT1L, FXR1, ZBTB33, MAP3K7, GLMN, XPO4, RLIM, KIF2C, LARS1, ZNF286A, TEAD1, RECQL, DDX20, PPP1R8, RLF, NANP, SACS, SMAD5, AASDHPPT, EXOC5,
HSPA14, USP28, SYNCRIP, MELK, OTUD6B, EIF2S1, NUP160, RACGAP1, CDC23, PDS5A, TIPRL, AC084219.2, PALS1, PRPF4, KPNB1, KIF23, VTA1, HNRNPK, PURG, BMS1, STT3A, NEK7, RAP2A, IPMK, PLK4,
CDC25C, ALCAM, SSR1, LRPPRC, RBM27, NUP133, ZBTB6, SASS6, TMLHE, TBCEL, HEXB, UBA6, RMI1, ZNF644, POLR2B, APAF1, SPDL1, ITCH, DYNC1LI1, LBR, WASHC2C, PRPF8, ATF2, UAP1, HSF2,
SETX, ZNF227, APC, GART, NDC80, SLC25A46, PAFAH1B1, NCAPG2, CHM, UBR2, RBL1, WASHC2A, RAD17, TRPC1, BCLAF1, RGMB, VMA21, CENPQ, AKAP11, SLC9A6, HSPA8, TARS1, BUB1B, ZNF507, FASTKD3,
PPP4R1, RFC3, KIF5B, PBRM1, TBC1D23, ZNF625-ZNF20, USP9X, DTL, BIVM-ERCC5, AHCTF1, GPSM2, NUF2, AKAP10, PLAA, NFYA, ATP13A3, LRRC58, CKS2, KIF14, TMED5, PIK3R4, WDCP, FOXE1, ARHGAP11A, RNF6

Transcription factor: ZNF354C (zinc finger protein 354C)
